Set: GOBP_NEGATIVE_REGULATION_OF_VIRAL_PROCESS
Species: Mus musculus
Database: MSigDB 2026.2.Mm, GO biological process
Description: negative regulation of viral process
Exact source: GO:0048525

Members (76):
Adar Aicda Apcs Apobec3 Ark2n Banf1 Bst2 Ccl5 Ch25h Crebbp Csnk2b Csprs Eif2ak2 Fam111a Hexim1 Hmga2 Ifi207 Ifih1 Ifit1 Ifitm1 Ifitm2 Ifitm3 Ifitm6 Ifitm7 Ifnb1
Ifnl3 Ilf3 Inpp5k Isg15 Isg20 Larp7 Ltf Mavs Mbl2 Mid2 N4bp1 Oas1a Oas1c Oas1d Oas1e Oas1f Oas1h Oas2 Oas3 Oasl1 Oasl2 Plscr1 Ppia Prox1 Ptx3
Rnasel Rsad2 Setdb1 Shfl Slpi Sp100 Srpk1 Srpk2 Stat1 Tnf Trim11 Trim13 Trim14 Trim15 Trim21 Trim27 Trim28 Trim31 Trim32 Trim6 Trim62 Vapb Zc3hav1 Zfp36 Zfp809
Znfx1
